Organism: Homo sapiens
Source: Rat Genome Database disease ontology annotations
Evidence codes: EXP inferred from experiment; IAGP association of genotype and phenotype

Genes annotated directly (1):
- MARCHF6 (membrane associated ring-CH-type finger 6): EXP from CTD; IAGP from ClinVar; IAGP from OMIM; 1 more

Disease: familial adult myoclonic epilepsy 3
A familial adult myoclonic epilepsy characterized by onset between 10 and 40 years of age of cortical tremor, mainly affecting the hands and voice that has material basis in a heterozygous 5-bp repeat expansion in the MARCHF6 gene on chromosome 5p15.2.
Identifier: DOID:0111695
Synonyms: FAME3; familial cortical myoclonic tremor and epilepsy 3; familial cortical myoclonic tremor with epilepsy 3; FCMTE3
Parent terms: is a autosomal dominant disease; is a familial adult myoclonic epilepsy
